Organism: Homo sapiens
Source: Harmonizome dataset Reactome Pathways 2014
Set type: pathway

Genes (114):
- MNAT1 (MNAT1 component of CDK activating kinase)
- XPO1 (exportin 1)
- PLK1 (polo like kinase 1)
- AJUBA (ajuba LIM protein)
- FBXW11 (F-box and WD repeat domain containing 11)
- CDK11A (cyclin dependent kinase 11A)
- DYNC1H1 (dynein cytoplasmic 1 heavy chain 1)
- MAPRE1 (microtubule associated protein RP/EB family member 1)
- PRKACA (protein kinase cAMP-activated catalytic subunit alpha)
- UBB (ubiquitin B)
- CDK11B (cyclin dependent kinase 11B)
- CCNH (cyclin H)
- MYBL2 (MYB proto-oncogene like 2)
- CUL1 (cullin 1)
- OFD1 (OFD1 centriole and centriolar satellite protein)
- TUBA1A (tubulin alpha 1a)
- CEP192 (centrosomal protein 192)
- HAUS2 (HAUS augmin like complex subunit 2)
- RBBP4 (RB binding protein 4, chromatin remodeling factor)
- PPP2R1A (protein phosphatase 2 scaffold subunit Aalpha)
- LIN37 (lin-37 DREAM MuvB core complex component)
- PPP2CB (protein phosphatase 2 catalytic subunit beta)
- SDCCAG8 (SHH signaling and ciliogenesis regulator SDCCAG8)
- CDK1 (cyclin dependent kinase 1)
- TUBA4A (tubulin alpha 4a)
- CEP76 (centrosomal protein 76)
- LIN54 (lin-54 DREAM MuvB core complex component)
- CCP110 (centriolar coiled-coil protein 110)
- PPP1R12B (protein phosphatase 1 regulatory subunit 12B)
- LIN52 (lin-52 DREAM MuvB core complex component)
- CEP164 (centrosomal protein 164)
- ODF2 (outer dense fiber of sperm tails 2)
- NEDD1 (NEDD1 gamma-tubulin ring complex targeting factor)
- TUBGCP3 (tubulin gamma complex component 3)
- PLK4 (polo like kinase 4)
- PAFAH1B1 (platelet activating factor acetylhydrolase 1b regulatory subunit 1)
- NEK2 (NIMA related kinase 2)
- UBC (ubiquitin C)
- PPP2R2A (protein phosphatase 2 regulatory subunit Balpha)
- CCNA2 (cyclin A2)
- NUMA1 (nuclear mitotic apparatus protein 1)
- CCNA1 (cyclin A1)
- CEP152 (centrosomal protein 152)
- FOXM1 (forkhead box M1)
- RAB8A (RAB8A, member RAS oncogene family)
- TUBGCP2 (tubulin gamma complex component 2)
- RPS27A (ribosomal protein S27a)
- PPP1R12A (protein phosphatase 1 regulatory subunit 12A)
- UBA52 (ubiquitin A-52 residue ribosomal protein fusion product 1)
- CEP131 (centrosomal protein 131)
- TUBG2 (tubulin gamma 2)
- NDE1 (nudE neurodevelopment protein 1)
- CLASP1 (cytoplasmic linker associated protein 1)
- CNTRL (centriolin)
- OPTN (optineurin)
- TUBB (tubulin beta class I)
- PPP1CB (protein phosphatase 1 catalytic subunit beta)
- YWHAG (tyrosine 3-monooxygenase/tryptophan 5-monooxygenase activation protein gamma)
- DCTN2 (dynactin subunit 2)
- CDK5RAP2 (CDK5 regulatory subunit associated protein 2)
- TUBGCP6 (tubulin gamma complex component 6)
- CEP57 (centrosomal protein 57)
- WEE1 (WEE1 G2 checkpoint kinase)
- PKMYT1 (protein kinase, membrane associated tyrosine/threonine 1)
- CETN2 (centrin 2)
- CDC25A (cell division cycle 25A)
- CEP70 (centrosomal protein 70)
- CEP41 (centrosomal protein 41)
- AKAP9 (A-kinase anchoring protein 9)
- CDK2 (cyclin dependent kinase 2)
- CEP72 (centrosomal protein 72)
- CEP43 (centrosomal protein 43)
- PPP2R1B (protein phosphatase 2 scaffold subunit Abeta)
- BTRC (beta-transducin repeat containing E3 ubiquitin protein ligase)
- PCM1 (pericentriolar material 1)
- CCNB1 (cyclin B1)
- SFI1 (SFI1 centrin binding protein)
- DYNLL1 (dynein light chain LC8-type 1)
- PCNT (pericentrin)
- NINL (ninein like)
- TUBB4A (tubulin beta 4A class IVa)
- CCNB2 (cyclin B2)
- YWHAE (tyrosine 3-monooxygenase/tryptophan 5-monooxygenase activation protein epsilon)
- CDC25B (cell division cycle 25B)
- PRKAR2B (protein kinase cAMP-dependent type II regulatory subunit beta)
- DYNC1I2 (dynein cytoplasmic 1 intermediate chain 2)
- DCTN1 (dynactin subunit 1)
- CENPF (centromere protein F)
- CEP135 (centrosomal protein 135)
- CDC25C (cell division cycle 25C)
- TUBGCP5 (tubulin gamma complex component 5)
- LIN9 (lin-9 DREAM MuvB core complex component)
- CEP290 (centrosomal protein 290)
- SKP1 (S-phase kinase associated protein 1)
- EP300 (EP300 lysine acetyltransferase)
- DCTN3 (dynactin subunit 3)
- CEP250 (centrosomal protein 250)
- ACTR1A (actin related protein 1A)
- CKAP5 (cytoskeleton associated protein 5)
- PPP2CA (protein phosphatase 2 catalytic subunit alpha)
- TUBGCP4 (tubulin gamma complex component 4)
- HSP90AA1 (heat shock protein 90 alpha family class A member 1)
- BORA (BORA aurora kinase A activator)
- CSNK1D (casein kinase 1 delta)
- ALMS1 (ALMS1 centrosome and basal body associated protein)
- SSNA1 (SS nuclear autoantigen 1)
- TUBB4B (tubulin beta 4B class IVb)
- CEP78 (centrosomal protein 78)
- TUBG1 (tubulin gamma 1)
- AURKA (aurora kinase A)
- CSNK1E (casein kinase 1 epsilon)
- CDK7 (cyclin dependent kinase 7)
- CEP63 (centrosomal protein 63)
- CPAP (centrosome assembly and centriole elongation protein)

Set: G2/M Transition
Link: http://www.reactome.org/PathwayBrowser/#/R-HSA-69275
